dipeptide
Homo sapiens, Harmonizome dataset GeneRIF Biological Term Annotations

Set type: biological term
Association: gene-biological term associations from literature-supported statements describing functions of genes
Measurement: association by literature curation

Genes (13):
C9orf72, CNDP1, FAP, GBP2, IDH1, IDH2, IL10, NLRP1, NOD2, PNKP, SH2B3, SRPK1, TLR4
